Organism: Homo sapiens
Source: Enrichr library DisGeNET
Set type: genes associated with a disease
Resource: https://www.disgenet.org

Genes (58):
A2M, ABCA3, ABCB4, ADA, AFF4, ALB, AOC2, AOC3, APPBP2, BCL2, BLM, CCN2, CFTR, CHST3, COPD, CXCL8, CYP1A2, CYP2C19, CYP3A4, DLAT, ELANE, ELN, FAM120AOS, FBLN5, FLT1,
GDE1, GNLY, GPT, GSTM1, HAMP, HLA-DRB1, IFI27, IGF1, IL13, IL6, ITGB6, LOXL1, LRBA, MMP12, NKX2-1, NTRK1, OGG1, PDGFA, PEPD, PRDX1, PRRX1, RBM45, RBP4, SERPINA1, SERPINH1,
SFTPB, SFTPC, SLC26A6, SLC2A1, SLC36A1, TAP2, TGFB1, VEGFA

Gene set: Chronic lung disease
